GOBP_GLUCOSE_METABOLIC_PROCESS
Homo sapiens, MSigDB 2026.2.Hs, GO biological process

glucose metabolic process

Exact source: GO:0006006

Members (156):
PGAM2, PHKG2, PDK1, PRKAG1, PCK1, RORA, GPI, CARTPT, PTPN2, SLC25A11, BCKDK, G6PC2, PHKA1, DGKQ, CPT1A, PDK3, ERFE, EPM2AIP1, GAPDH, GNMT, ACACB, FOXO1, MDH2, ALDOA, ADCY10,
TFF3, ZFP92, FBN3, C1QTNF3, MST1, PMAIP1, PDK4, FBN2, PFKM, ENO1, USF1, PER2, ACADM, FOXK1, PPP1CA, SDS, NNMT, HK1, PFKL, DCXR, G6PC3, FBP2, HKDC1, IGF1, SLC37A4,
PDK2, PGP, SIK1, NCOA2, PGM1, TKTL1, OAS1, INSR, ARPP19, CREB1, ADPGK, ALDOB, KCNQ1, GCK, GDPGP1, MIR103A1, USP7, GPLD1, ENO2, DYRK2, TPI1, SLC45A3, ALDOC, SDHAF3, ATF4,
IRS2, PCK2, PFKFB1, HK2, PFKFB2, ADIPOQ, PPP1R3B, C1QTNF12, TFAP2B, PGAM4, PPARGC1A, EP300, CLK2, NR0B1, KAT2A, G6PD, PGK1, GAA, APOD, BRAT1, MTCL2, PRKACA, PC, PRKAG3, IGF2,
PGK2, SLC39A14, IRS1, SLC25A10, CRTC2, PTH, DDB1, CRY1, TCF7L2, G6PC1, SORD, FBN1, PRKAG2, BRS3, LRP5, RBP4, PKLR, SLC25A13, PFKP, PFKFB4, HK3, RORC, ZNF692, SIRT6, FBP1,
SIRT7, GCG, H6PD, SIRT1, GOT1, GAPDHS, SELENOS, PPARD, KCNJ11, PPP1R3E, OMA1, MLYCD, GNB3, DGAT2, PRKN, AKT1, OGT, AKT2, HECTD4, INS, PGAM1, PKM, ADIPOR1, ENO3, CTDSPL2,
GHRL, MIR107, GALM, FOXK2, PFKFB3, SORBS1
